Organism: Mus musculus
Source: TFLink, small- and large-scale evidence

Targets (1942):
1810024B03Rik, 2410002F23Rik, 2610008E11Rik, 2610021A01Rik, 4930524J08Rik, 4930558K02Rik, 4933406P04Rik, 5730522E02Rik, 9030612E09Rik, A730049H05Rik, AA474408, Aamp, Aars1, Aars2, Abhd12, Abhd13, Abhd17a, Abraxas2, Acadl, Acat2, Acbd5, Aco2, Acot2, Acoxl, Acp1,
Acp2, Acp6, Acrbp, Acsf3, Actr8, Adam17, Adam22, Adamts2, Adar, Adgb, Adrm1, Afap1l2, Afg1l, Afg3l1, Aftph, Agap2, Agps, Ahcyl1, Ahdc1, Aifm2, Aimp1, Aip, Ak5, Ak9, Akain1,
Akt1s1, Aktip, Aldh1a2, Aldh7a1, Alg11, Alg12, Alg3, Alg8, Alkbh1, Alkbh3, Alkbh8, Ampd3, Anapc13, Ang, Angel2, Ankfy1, Ankmy2, Ankrd24, Ankrd29, Ankrd37, Ankrd40, Ankrd44, Ankrd50, Ankrd52, Ano6,
Anxa2r2, Ap1b1, Ap1g1, Ap1m2, Ap2b1, Ap3d1, Ap4e1, Ap5s1, Apba1, Apc2, Apobec1, Apobec3, Araf, Arap1, Arf1, Arf2, Arfgap2, Arglu1, Arhgap44, Arhgdia, Arhgef11, Arhgef16, Arhgef39, Arid1a, Arid3c,
Arid4a, Arid5a, Arl10, Arl6ip4, Arl8b, Armc6, Armc8, Arpp21, Arrdc4, Asap1, Asb15, Asb16, Asns, Ass1, Astn1, Atad2, Ate1, Atf6, Atf7ip, Atg14, Atp1b2, Atp2c2, Atp5mc3, Atp5me, Atp5mf,
Atp5mg, Atp5pb, Atp6v0d1, Atp6v1b2, Atp6v1c2, Atp7b, Atp8b5, Atp9a, Atrx, Atxn2l, Atxn7l3b, AU040320, Aup1, Aurka, Aurkaip1, Aurkb, Auts2, B230217C12Rik, B4galnt3, B4galt3, B4galt7, B9d1, Babam1, Babam2, Banp,
Baz2b, Bbc3, Bbip1, Bbs1, Bbs10, BC049762, Bcas2, Bcl7b, Bcl7c, Bcl9, Bclaf1, Bdp1, Bglap3, Bloc1s3, Bloc1s5, Bltp1, Bltp3a, Bmp1, Bmpr1b, Bod1, Bod1l, Bola1, Bola2, Bop1, Borcs7,
Bpgm, Brca1, Brca2, Brd2, Brd4, Brix1, Brpf3, Btbd1, Btbd7, Btf3l4, Bud23, Bzw2, C1d, C1qbp, C2cd5, Cacna2d4, Cacng2, Cacng5, Cacybp, Calcoco1, Camkv, Capn15, Capn3, Caps2, Capza1,
Caskin2, Casp2, Casz1, Catspere2, Catsperg1, Catsperg2, Cbl, Cbx5, Cc2d1b, Ccar1, Ccdc107, Ccdc110, Ccdc117, Ccdc121, Ccdc124, Ccdc137, Ccdc157, Ccdc163, Ccdc167, Ccdc170, Ccdc174, Ccdc25, Ccdc51, Ccdc57, Ccdc6,
Ccdc71, Ccni, Ccnk, Ccnl1, Ccnl2, Ccnt1, Ccp110, Ccz1, Cd109, Cd1d1, Cd82, Cdc16, Cdc34, Cdc42bpa, Cdc42se2, Cdc73, Cdipt, Cdiptos, Cdk11b, Cdk5rap1, Cdk5rap2, Cdkl2, Cds1, Cebpz, Celf1,
Celsr2, Cemip, Cenpi, Cenpk, Cenpl, Cenpu, Cep104, Cep126, Cep128, Cep135, Cep170, Cep250, Cep44, Cep63, Cerkl, Cers5, Ces2a, Cetn3, Cfap298, Cfap300, Cfap36, Cfap410, Cfap47, Cfap52, Cflar,
Cgnl1, Cgref1, Champ1, Chchd1, Chchd2, Chd2, Chd6, Chd8, Chek1, Cherp, Chfr, Chmp2b, Chmp4b, Chmp6, Chordc1, Chp1, Chrna9, Chtop, Ciapin1, Cib1, Cimip5, Cipc, Cirbp, Ciz1, Cks2,
Clcn3, Clcn4, Clgn, Clk1, Clk4, Cln3, Clptm1l, Clstn1, Cmc1, Cmc2, Cnih4, Cnksr1, Cnot10, Cnot11, Cnot3, Cnot4, Cntd1, Cntnap3, Cntnap5a, Cntrl, Coa3, Coa5, Cog2, Cog6, Col11a2,
Commd1, Cope, Cops6, Cops7b, Coq9, Coro2b, Cox10, Cox20, Cox8a, Cpne1, Cpsf1, Cradd, Crat, Crebl2, Creld2, Crk, Crkl, Crlf3, Crtc1, Csf2ra, Csgalnact1, Csnk1a1, Csnk1d, Cstf1, Cstf3,
Ctcf, Ctdnep1, Ctdp1, Ctnna3, Ctnnb1, Ctnnbl1, Ctnnd1, Ctr9, Ctu2, Cuedc2, Cul4a, Cyb561a3, Cyb5d1, Cyb5r3, Cycs, Cyfip1, Cyld, D6Ertd527e, Daglb, Dars2, Dbn1, Dbt, Dcaf10, Dcaf6, Dcaf8,
Dcakd, Dcc, Dchs1, Dcp1a, Dctn5, Dctpp1, Dcun1d3, Ddhd2, Ddost, Ddr1, Ddx1, Ddx17, Ddx18, Ddx20, Ddx23, Ddx39b, Ddx49, Ddx56, Deaf1, Dedd, Denr, Deptor, Desi2, Dffa, Dffb,
Dgcr2, Dgki, Dhdh, Dhodh, Dhps, Dhx30, Dhx36, Dhx38, Diaph1, Dlgap2, Dlgap4, Dlk1, Dmap1, Dmxl2, Dna2, Dnaaf1, Dnai2, Dnaja3, Dnajb3, Dnajb6, Dnajc13, Dnajc30, Dnajc5, Dnajc7, Dnajc8,
Dok4, Dolk, Dpagt1, Dpcd, Dph6, Drap1, Drg2, Dsg1b, Dtd1, Dus2, Dusp7, Dux, Dyrk1a, E2f7, E4f1, Eapp, Ece2, Ech1, Echdc3, Eci1, Edc4, Eef1a1, Eef1akmt4, Eefsec, Efemp2,
Egf, Egfl7, Egln2, Ehd3, Eif1b, Eif2a, Eif2ak2, Eif2b3, Eif2b4, Eif2s3y, Eif3e, Eif3f, Eif4g3, Eif4h, Eif5, Elac1, Elavl2, Elf1, Elob, Elovl6, Elp5, Emc10, Emc3, Emc7, Eme2,
Emg1, Endov, Enpp5, Ensa, Eny2, Ep300, Epb41l1, Epb41l4b, Epc1, Ephx4, Epm2aip1, Epn1, Eprs1, Eps15, Eps15l1, Eps8, Eral1, Erc1, Ercc6, Erh, Etl4, Etv4, Ewsr1, Exd1, Exo5,
Exoc2, Exoc4, Exosc2, Exosc7, Extl3, Ezh1, F8, Fa2h, Fabp3, Fabp6, Fadd, Faf2, Fam168a, Fam168b, Fam169a, Fam184a, Fam193b, Fam204a, Fam20b, Fam234a, Fam234b, Fam241b, Fam53b, Fam98a, Fancd2,
Fancl, Farp1, Farsa, Fbp1, Fbxl20, Fbxl5, Fbxo31, Fbxo45, Fbxo46, Fbxo47, Fbxo5, Fbxw2, Fdx2, Fdxacb1, Fem1a, Ffar1, Fgf18, Fgf9, Fgfr3, Fhad1, Fig4, Flt1, Fmc1, Fnbp1, Fnbp4,
Fnip2, Foxa3, Foxj3, Foxred2, Fpr3, Fra10ac1, Frem1, Frem3, Frg1, Frg2f1, Frmd4a, Frmd5, Frs3, Fscn1, Ftl1, Fundc2, Fut10, Fuz, G6pc3, Gabpb2, Galc, Galnt11, Ganab, Garin5a, Gart,
Gata3, Gatc, Gatd3a, Gbx2, Gcm2, Gdi1, Gdpd4, Get1, Gfm1, Gfpt1, Gga3, Ggn, Ggnbp1, Ggt1, Gigyf2, Gin1, Ginm1, Gins1, Gins2, Git2, Gla, Glod4, Glrx2, Glyr1, Gm10267,
Gm10717, Gm10718, Gm10797, Gm10974, Gm11060, Gm11116, Gm11175, Gm20390, Gm20422, Gm20458, Gm20518, Gm20532, Gm20695, Gm2381, Gm26602, Gm26620, Gm28036, Gm29427, Gm3336, Gm42688, Gm43720, Gm49486, Gm5111, Gm5113, Gm5148,
Gm5447, Gm5464, Gmeb2, Gmfg, Gmpr2, Gnb1, Gnb1l, Gng11, Gnl3l, Gnpat, Gnpda1, Golga3, Golm2, Gopc, Gosr1, Gpatch1, Gpatch3, Gpatch8, Gpbp1l1, Gpc2, Gpr155, Gpr176, Gprasp3, Gpsm1, Gpx8,
Grb10, Grb7, Grcc10, Grwd1, Gtf2b, Gtf2h4, Gtf3c3, Gtf3c6, Gtpbp8, Gtsf1, Gusb, H2-T10, H2-T22, H3c1, H3c2, H4c1, Hacd2, Hace1, Haspin, Hbs1l, Hcn1, Hcn3, Hdac1, Hdac4, Hdac9,
Hdhd2, Hdhd5, Heatr6, Hectd2, Hecw2, Helq, Hepacam2, Herpud1, Hexim2, Hfm1, Hic1, Hilpda, Hirip3, Hivep3, Hmbox1, Hmcn2, Hmgb1, Hmgb3, Hmgxb4, Hnrnpa1, Hnrnpc, Hnrnpd, Hnrnph1, Hnrnpl, Hnrnpm,
Hnrnpul1, Homer1, Hormad1, Hoxa10, Hoxa7, Hoxb4, Hpgd, Hps4, Hrc, Hsd17b14, Hsd17b4, Hsf1, Hsf2bp, Hsp90ab1, Hsp90b1, Hspa4l, Hspa9, Htr2c, Htra2, Hus1, Hycc1, Hyou1, Hypk, Iba57, Ica1l,
Icmt, Ier5l, Ifit2, Ifngr2, Ifrd2, Ift80, Iftap, Igbp1, Ighmbp2, Il6st, Ilf2, Imp4, Ing4, Inhca, Inip, Ino80e, Insr, Ints10, Ints14, Ints5, Ints9, Intu, Ip6k1, Ip6k2, Iqcg,
Irf9, Irx3, Isca2, Islr, Ist1, Itfg1, Itgb6, Itsn1, Jarid2, Jun, Jup, Kansl1, Kansl3, Kat6b, Kat7, Kat8, Katnb1, Kbtbd4, Kbtbd6, Kbtbd8, Kcne2, Kcnj15, Kcnj16, Kcnj2, Kcnj4,
Kctd5, Kdf1, Kdm3a, Kdm4c, Kif13b, Kif2c, Kif3b, Kirrel3, Kiz, Klf10, Klhdc2, Klhdc4, Klhdc8b, Klhl20, Kmt5c, Kncn, Knl1, Knstrn, Kntc1, Krcc1, Kremen1, Krr1, Krt19, Kxd1, Lamtor1,
Lars2, Lat2, Lats1, Lck, Ldah, Ldb2, Lemd2, Lfng, Lgalsl, Lig4, Limk1, Lin54, Lin7c, Lipe, Lmf1, Lmf2, Lmtk3, Lnpep, Lrch3, Lrfn3, Lrig2, Lrp2bp, Lrp3, Lrp5, Lrrc31,
Lrrc4b, Lrrc8a, Lrrc8b, Lsamp, Lsm12, Lsm2, Lsm7, Lyg1, Lypd2, Lyrm7, Lyzl1, Lyzl6, Lzic, M6pr, Macf1, Maf1, Magt1, Maml3, Map2, Map2k5, Map2k7, Map3k2, Map3k5, Map7, Marchf7,
Mark2, Mark3, Mark4, Masp2, Mcm3, Mcm3ap, Mcmbp, Mcrip1, Mcrs1, Mdc1, Mdk, Med12l, Med13, Med16, Med25, Med27, Med30, Med6, Mef2d, Mei1, Meiosin, Mepce, Mesd, Mettl15, Mettl3,
Mettl9, Mfap1a, Mfap1b, Mff, Mfsd11, Mfsd6l, Mgme1, Miga1, Miga2, Mitd1, Mitf, Mkks, Mkln1, Mlf1, Mlh3, Mlxipl, Mmachc, Mmadhc, Mnt, Mob4, Mpc2, Mpdu1, Mphosph6, Mpp3, Mpz,
Mpzl1, Mre11a, Mrfap1, Mrm3, Mroh1, Mrpl1, Mrpl12, Mrpl21, Mrpl22, Mrpl24, Mrpl3, Mrpl30, Mrpl33, Mrpl34, Mrpl35, Mrpl39, Mrpl44, Mrpl51, Mrpl52, Mrpl53, Mrpl58, Mrps10, Mrps18a, Mrps18c, Mrps22,
Mrps27, Mrps31, Mrps34, Mrps7, Mrrf, Mrs2, Msc, Mtarc2, Mtch2, Mtf2, Mtfr1l, Mtg1, Mtif3, Mtln, Mtmr10, Mtmr2, Mtmr3, Mtmr9, Mtor, Mtus2, Mxi1, Mxra8, Myadml2, Mycbp2, Myh13,
Myl2, Myl3, Myl6, Mymx, Mynn, Myo18a, Myo5b, N4bp1, N4bp2l2, Naa15, Naa16, Naa38, Naa60, Naf1, Nagpa, Nanos1, Napepld, Nars1, Nasp, Nat10, Nat9, Nbas, Nbdy, Nbea, Nbr1,
Ncam1, Ncapd2, Ncaph, Ncaph2, Ncbp2, Ncbp2as2, Ncbp3, Ncdn, Nckap1, Ncoa1, Ncoa2, Ncoa6, Ndrg3, Ndufa10, Ndufa2, Ndufa3, Ndufa5, Ndufaf1, Ndufaf7, Ndufb10, Ndufb4, Ndufb5, Ndufb8, Ndufc2, Ndufs2,
Ndufs3, Ndufs4, Ndufs6, Ndufs7, Necap1, Nedd4, Nedd8, Nelfa, Nelfe, Neurl1a, Nexmif, Nexn, Nfam1, Nfatc2ip, Nfe2l1, Nfkb1, Nfkbib, Nfkbiz, Nfu1, Nfx1, Nfya, Nfyb, Niban2, Nifk, Nipal3,
Nipbl, Nit1, Nkapd1, Nkiras2, Nkx1-1, Nkx2-1, Nlgn2, Nme1, Nmnat1, Nmt1, Nnmt, Nob1, Nol11, Nol6, Npc2, Npff, Nphp3, Nphs1, Nr1d1, Nr1h3, Nr6a1, Nrbp1, Nrde2, Nrf1, Nsf,
Nsfl1c, Nsl1, Nsrp1, Nsun2, Nsun4, Nsun7, Nt5c2, Nt5c3, Nthl1, Ntn1, Nucks1, Nudt1, Nudt13, Nudt16l2, Nudt3, Nup133, Nup153, Nup155, Nup188, Nup205, Nup214, Nup35, Nup50, Nup54, Nup93,
Nupr1, Nupr2, Nvl, Nxf1, Oard1, Oaz1, Ociad1, Ocln, Odad3, Odad4, Ogdh, Ogg1, Ogt, Oog1, Opa1, Oplah, Or2aj5, Or2aj6, Or4g7, Or4k40, Or5b99, Or8s8, Orc1, Orc5, Ormdl2,
Os9, Osbpl11, Osbpl7, Ostm1, Oxa1l, Oxld1, Oxr1, Pabpc4, Pabpc6, Pafah1b1, Pafah1b2, Pagr1a, Pagr1b, Pak1ip1, Palb2, Papln, Papolb, Parp10, Pbld1, Pbld2, Pcbp1, Pcca, Pcf11, Pcgf3, Pcgf6,
Pcid2, Pcif1, Pcmt1, Pdcd2, Pdgfb, Pdgfra, Pdik1l, Pdpn, Pdxp, Pelp1, Pemt, Pet100, Pex1, Pex12, Pex13, Pex14, Pex3, Pex5, Pfdn2, Pfdn6, Pfkfb2, Pgrmc1, Pgrmc2, Pgs1, Phactr4,
Phb1, Phb2, Phc2, Phc3, Phf12, Phf13, Phf14, Phf20, Phf5a, Phf8, Phldb1, Phyhipl, Pias1, Pias3, Picalm, Pick1, Pigc, Pigq, Pih1d2, Pik3c3, Pim2, Pinlyp, Pip4k2b, Pisd, Pitx3,
Pkm, Pla2g2e, Pla2g6, Plcb4, Plekha8, Plekhg2, Plpbp, Plpp4, Pltp, Pmp22, Pmpcb, Pnisr, Pnkd, Pnldc1, Pnrc2, Podxl2, Poglut1, Pold1, Pold4, Pole, Polg, Poll, Polr2l, Polr3d, Polrmt,
Pom121, Pomgnt2, Pomt1, Ppfia1, Ppih, Ppil4, Ppm1m, Ppp1r12b, Ppp1r14b, Ppp1r21, Ppp1r3f, Ppp1r8, Ppp2r1a, Ppp2r2b, Ppp4r3b, Ppp6r3, Ppwd1, Pramel25, Pramel51, Prcc, Prdm15, Prdx3, Preb, Prex1, Prickle2,
Prim1, Prkab2, Prkcb, Prkcsh, Prmt5, Prmt7, Prodh, Prorsd1, Prpf31, Prpf40b, Prpsap2, Prr11, Prr14, Prr15l, Prr23a1, Prr23a2, Prr36, Prss40, Psg16, Psmb1, Psmb3, Psmb4, Psmb5, Psmb6, Psmc3,
Psmd11, Psmd12, Psmd4, Psmd7, Psmf1, Psmg4, Pspc1, Ptbp1, Ptbp2, Ptcd2, Pth1r, Ptpa, Ptpn21, Ptpn5, Ptprd, Ptprs, Pus10, Pwwp2a, Pym1, Qrsl1, R3hdm1, R3hdm2, Rab11a, Rab11fip4, Rab13,
Rab18, Rab1a, Rab1b, Rab29, Rab3gap1, Rab3gap2, Rab7, Rab8a, Rabl6, Rac1, Rad1, Rad54l2, Rad9b, Rae1, Raf1, Rag1, Ramacl, Ranbp1, Ranbp2, Rangap1, Rangrf, Rapgef3, Rapgef4, Rasa1, Rasl11a,
Rasl2-9, Rassf8, Raver1, Rbks, Rbl2, Rbm12, Rbm12b1, Rbm15, Rbm18, Rbm25, Rbm34, Rbm39, Rbm4, Rbm43, Rbm48, Rbm4b, Rbm5, Rbm8a, Rbsn, Rcc1l, Rchy1, Rcl1, Rdh10, Rdh11, Rdh14,
Recql5, Rem1, Reps1, Retreg3, Rffl, Rfwd3, Rfx3, Rgl2, Rgs6, Rgs7, Rhbdd3, Rhbdl2, Rigi, Rlim, Rnase4, Rnf114, Rnf121, Rnf130, Rnf138, Rnf14, Rnf145, Rnf152, Rnf166, Rnf181, Rnf24,
Rnf44, Rnf7, Rnpc3, Rock1, Rock2, Rpa1, Rpap1, Rpf2, Rpia, Rpl10l, Rpl13a, Rpl18, Rpl27, Rpl35a, Rpl5, Rpn1, Rpp25l, Rprd1b, Rprd2, Rps15, Rps15a, Rps25, Rps27, Rps3, Rps5,
Rps6kb1, Rpusd2, Rpusd4, Rras2, Rrm1, Rrp15, Rrp7a, Rsbn1, Rsbn1l, Rsl1d1, Rtcb, Rtn3, Rtn4ip1, Rtp4, Rtraf, Ruvbl1, Rxylt1, Sacm1l, Safb, Safb2, Sap30bp, Sar1b, Sarm1, Sart1, Satb1,
Saxo6, Scd2, Scfd1, Scg3, Scml2, Scn5a, Scnn1g, Sdccag8, Sde2, Sdhaf3, Sdhb, Sdhc, Sdhd, Sec13, Sec23b, Sec23ip, Sec24a, Sec61a1, Sema6c, Sepsecs, Serf1, Serinc4, Serp1, Serpina16, Setd1b,
Setd3, Setd6, Setd7, Sez6, Sf1, Sf3a1, Sf3a3, Sf3b1, Sf3b4, Sfi1, Sfpq, Sfswap, Sft2d1, Sft2d2, Sgcz, Sgo2, Sgsm3, Sh2b2, Sh3bp1, Sh3tc1, Sh3yl1, Shank3, Sharpin, Shcbp1, Shisa5,
Shld1, Shoc2, Shprh, Sike1, Sipa1l3, Sir2l1, Sirt2, Sirt4, Sirt6, Skic2, Slain2, Slc11a2, Slc12a4, Slc12a8, Slc12a9, Slc17a5, Slc22a23, Slc25a10, Slc25a12, Slc25a20, Slc25a25, Slc25a5, Slc2a13, Slc33a1, Slc35b4,
Slc38a1, Slc38a10, Slc38a12, Slc38a7, Slc39a13, Slc39a14, Slc39a9, Slc5a11, Slc66a2, Slc68a1, Slc6a21, Slc6a7, Slc72a1, Slc7a6os, Slc9a1, Slc9a8, Slc9b1, Slirp, Slit3, Slmap, Slx1b, Slx4ip, Smad5, Smad6, Smarcad1,
Smarcal1, Smarcc2, Smc3, Smc4, Smdt1, Smg1, Smg8, Smim10l1, Smim11, Smim14, Smim23, Smim30, Smpd4, Smyd4, Snapc5, Sncaip, Snhg16, Snrnp200, Snrnp27, Snrnp35, Snrpd1, Snrpf, Snu13, Snw1, Snx1,
Snx11, Snx17, Snx27, Snx5, Snx8, Socs5, Son, Sorbs2, Sox21, Sp1, Spaca7b, Spag5, Spata24, Spata2l, Spc24, Spc25, Spdya, Specc1, Spg11, Sphk1, Sphk2, Spire2, Spns1, Spns3, Spop,
Spp1, Sppl2b, Spr, Spred3, Spryd4, Spsb1, Sptbn1, Sqstm1, Srd5a1, Srfbp1, Srp19, Srp68, Srpra, Srrd, Srrm2, Srrt, Srsf2, Srsf5, Ssbp1, Ssc4d, Sspo, St3gal2, St6gal2, St6galnac4, St7,
St7l, Stag2, Stag3, Stam2, Stard9, Stimate, Stk31, Stk32b, Stk40, Stkld1, Stoml2, Stpg1, Strbp, Stx16, Stx18, Stx8, Stxbp1, Stxbp2, Sucla2, Sugp2, Supt5, Surf1, Surf2, Surf4, Sv2a,
Svs5, Sycp3, Syf2, Sympk, Sys1, Syt3, Syt7, Szrd1, Tab1, Taco1, Taf3, Taf5, Taf7, Tango6, Tap1, Tarbp1, Tardbp, Tars2, Tatdn3, Tbc1d14, Tbc1d17, Tbc1d19, Tbc1d2, Tbc1d2b, Tbc1d7,
Tbck, Tbx10, Tcea2, Tceal8, Tchp, Tdh, Tecrl, Tef, Tent2, Tent4b, Tesk2, Tex14, Tex19.1, Tex46, Tfeb, Tfpt, Tfr2, Tgds, Tgfb3, Tgfbr3l, Tgif1, Thoc1, Thpo, Thrb, Thumpd3,
Thy1, Tia1, Tial1, Tiam1, Timd2, Timm29, Timm44, Timm50, Timm8b, Timp4, Tinf2, Tipin, Tirap, Tle2, Tm9sf4, Tma16, Tma7, Tmed1, Tmed4, Tmed9, Tmem101, Tmem115, Tmem117, Tmem119, Tmem121b,
Tmem125, Tmem128, Tmem131, Tmem147, Tmem176a, Tmem176b, Tmem185b, Tmem191, Tmem208, Tmem223, Tmem229b, Tmem242, Tmem256, Tmem259, Tmem38b, Tmem80, Tmem94, Tmprss12, Tmx2, Tnip1, Tnks, Tnnt1, Tnpo1, Tob1, Tob2,
Tollip, Tomm22, Tomm40l, Tomm6, Tomm70a, Top3b, Topbp1, Tor1a, Tor1aip1, Tor1aip2, Tpgs1, Tpm3, Tra2a, Trafd1, Trap1, Trappc2b, Trappc4, Trappc6a, Trbv12-2, Triap1, Trim13, Trim28, Trim35, Trim8, Trip4,
Trir, Trmt1, Trmt10b, Trmt2a, Trmt44, Trnt1, Trp53rkb, Trpm4, Trrap, Tsc2, Tsc22d2, Tsen15, Tsen54, Tsfm, Tsga10, Tspan14, Tspan4, Tsr2, Tssk6, Ttc14, Ttc17, Ttc19, Ttc39d, Ttc4, Tti1,
Tti2, Ttll11, Ttpal, Ttyh1, Tubb6, Tubd1, Tubg1, Tubgcp5, Tulp2, Tulp3, Txndc15, Txnip, Txnl4b, Tyw2, U2af1, U2surp, Uba1, Uba3, Uba52, Ube2d3, Ube2f, Ube2g1, Ube2j2, Ube2k, Ube2l3,
Ube2m, Ube2s, Ube2v1, Ube2v2, Ube2z, Ube3c, Ubiad1, Ubn1, Ubr1, Ubr4, Ubxn7, Ufsp2, Unc119, Unc119b, Unc50, Unk, Uqcc2, Uqcrb, Uqcrc1, Usb1, Use1, Usf2, Usp12, Usp16, Usp21,
Usp22, Usp25, Usp3, Usp30, Usp31, Usp38, Usp40, Usp48, Usp53, Vamp2, Vangl2, Vcpkmt, Vdac2, Vdac3, Vegfa, Vezt, Vhl, Vma22, Vpreb1a, Vps11, Vps29, Vps33a, Vps50, Vps51, Vrtn,
Vstm5, Vwa5b1, Wac, Wars1, Wasf2, Wbp4, Wdfy1, Wdfy3, Wdr18, Wdr19, Wdr25, Wdr26, Wdr4, Wdr46, Wdr48, Wdr53, Wdr74, Wdr75, Wdr76, Wdr77, Wfdc2, Wipf2, Wiz, Wnt10b, Wnt5b,
Wsb2, Wtap, Wwc1, Wwox, Xab2, Xndc1, Xntrpc, Xrcc1, Xrcc2, Xtbd1, Yap1, Yipf2, Yipf6, Yjefn3, Ythdc1, Zbed6, Zbtb17, Zbtb32, Zbtb37, Zbtb38, Zbtb4, Zbtb40, Zbtb46, Zbtb6, Zbtb7b,
Zbtb8b, Zc3h11a, Zc3h4, Zc3h6, Zc3hc1, Zcchc10, Zcchc4, Zcchc8, Zcwpw1, Zdhhc3, Zdhhc4, Zdhhc5, Zer1, Zfas1, Zfp106, Zfp112, Zfp143, Zfp146, Zfp180, Zfp182, Zfp207, Zfp280d, Zfp318, Zfp384, Zfp395,
Zfp398, Zfp51, Zfp521, Zfp532, Zfp536, Zfp563, Zfp574, Zfp597, Zfp598, Zfp609, Zfp617, Zfp639, Zfp68, Zfp689, Zfp740, Zfp747, Zfp747l1, Zfp748, Zfp764l1, Zfp784, Zfp799, Zfp868, Zfp871, Zfp882, Zfp94,
Zfp961, Zfp977, Zfyve1, Zfyve28, Zik1, Zmat2, Zmiz2, Zmym2, Zmym5, Znfx1, Znhit3, Znrf1, Znrf3, Zpr1, Zranb3, Zscan22, Zwilch

Transcription factor: Msl2 (MSL complex subunit 2)
